# IFI44L

Organism: Homo sapiens
Source: miEAA, NPInter mature

microRNAs (18):
hsa-miR-1258, hsa-miR-129-2-3p, hsa-miR-142-3p, hsa-miR-149-3p, hsa-miR-193b-3p, hsa-miR-219a-2-3p, hsa-miR-299-3p, hsa-miR-3148, hsa-miR-3170, hsa-miR-3185, hsa-miR-4280, hsa-miR-450b-3p, hsa-miR-466, hsa-miR-548a-3p, hsa-miR-548e-3p, hsa-miR-548f-3p, hsa-miR-622, hsa-miR-627-5p
